Organism: Homo sapiens
Source: CellMarker 2.0
Tissue: Nasal polyp
Condition: normal

Marker genes (6):
- CPA3 (carboxypeptidase A3): experiment (PMID 33326802)
- HDC (histidine decarboxylase): experiment (PMID 33326802)
- HPGDS (hematopoietic prostaglandin D synthase): experiment (PMID 33326802)
- MS4A2 (membrane spanning 4-domains A2): experiment (PMID 33326802)
- TPSAB1 (tryptase alpha/beta 1): experiment (PMID 33326802)
- TPSD1 (tryptase delta 1): experiment (PMID 33326802)

Cell type: Mast cell, Nasal polyp
Cell Ontology: CL:0000097
Papers: Mechanisms and biomarkers of inflammatory endotypes in chronic rhinosinusitis without nasal polyps. The Journal of allergy and clinical immunology 2020 (PMID 33326802)
